Term: head
Species: Mus musculus
Database: TISSUES (Jensen lab), knowledge channel; confidence from 1 to 5
Description: The upper or anterior division of the animal body that contains the brain, the chief sense organs, and the mouth.
Identifier: BTO:0000282
Parent terms: part of whole body
Child terms with annotated genes: brain (5147); ear (22); eye (588); nose (2); mouth (147)
Aspect: BrendaTissueOBO
Further genes annotated only to more specific terms: 5468

Genes annotated directly: confidence 4, UniProtKB-RC (88):
- 4833439L19Rik (RIKEN cDNA 4833439L19 gene)
- Acer3 (alkaline ceramidase 3)
- Aida (axin interactor, dorsalization associated)
- Aldh16a1 (aldehyde dehydrogenase 16 family, member A1)
- Apod (apolipoprotein D)
- Arl6ip5 (ADP-ribosylation factor-like 6 interacting protein 5)
- Arpp21 (cyclic AMP-regulated phosphoprotein, 21)
- Asl (argininosuccinate lyase)
- Barx1 (BarH-like homeobox 1)
- Bzw1 (basic leucine zipper and W2 domains 1)
- Ccno (cyclin O)
- Ckb (creatine kinase, brain)
- Cklf (chemokine-like factor)
- Clptm1l (CLPTM1-like)
- Ctdspl2 (CTD small phosphatase like 2)
- Cxcl14 (C-X-C motif chemokine ligand 14)
- Dap3 (death associated protein 3)
- Dazap2 (DAZ associated protein 2)
- Dlx5 (distal-less homeobox 5)
- Dzip3 (DAZ interacting protein 3, zinc finger)
- Ebf3 (early B cell factor 3)
- Frmd3 (FERM domain containing 3)
- Gapdh (glyceraldehyde-3-phosphate dehydrogenase)
- Glmp (glycosylated lysosomal membrane protein)
- Golga7 (golgin A7)
- Gpcpd1 (glycerophosphocholine phosphodiesterase 1)
- Gpi1 (glucose-6-phosphate isomerase 1)
- Grtp1 (GH regulated TBC protein 1)
- Hbb-bs (hemoglobin, beta adult s chain)
- Hdhd2 (haloacid dehalogenase-like hydrolase domain containing 2)
- Hsd17b12 (hydroxysteroid (17-beta) dehydrogenase 12)
- Il4i1 (interleukin 4 induced 1)
- Larp6 (La ribonucleoprotein 6, translational regulator)
- Ldb1 (LIM domain binding 1)
- Lpl (lipoprotein lipase)
- Luc7l3 (LUC7-like 3 (S. cerevisiae))
- Mul1 (mitochondrial ubiquitin ligase activator of NFKB 1)
- Myof (myoferlin)
- Ncbp3 (nuclear cap binding subunit 3)
- Necap1 (NECAP endocytosis associated 1)
- Nkd2 (naked cuticle 2)
- Nsf (N-ethylmaleimide sensitive fusion protein)
- Nucb1 (nucleobindin 1)
- Nudt21 (nudix hydrolase 21)
- Nufip2 (nuclear FMR1 interacting protein 2)
- Oser1 (oxidative stress responsive serine rich 1)
- Pcdh18 (protocadherin 18)
- Pdia4 (protein disulfide isomerase associated 4)
- Pomp (proteasome maturation protein)
- Ppp1r15b (protein phosphatase 1, regulatory subunit 15B)
- Prkx (protein kinase, X-linked)
- Prpf39 (pre-mRNA processing factor 39)
- Rab18 (RAB18, member RAS oncogene family)
- Rab5a (RAB5A, member RAS oncogene family)
- Rabl6 (RAB, member RAS oncogene family-like 6)
- Rap1gds1 (RAP1, GTP-GDP dissociation stimulator 1)
- Rars1 (arginyl-tRNA synthetase 1)
- Rbbp6 (retinoblastoma binding protein 6, ubiquitin ligase)
- Rnf180 (ring finger protein 180)
- Rnf181 (ring finger protein 181)
- Rnf20 (ring finger protein 20)
- Rnf34 (ring finger protein 34)
- Rpl37 (ribosomal protein L37)
- Rps16 (ribosomal protein S16)
- Sgip1 (SH3-domain GRB2-like (endophilin) interacting protein 1)
- Skp1 (S-phase kinase-associated protein 1)
- Slc14a1 (solute carrier family 14 (urea transporter), member 1)
- Slc25a22 (solute carrier family 25 (mitochondrial carrier, glutamate), member 22)
- Snapin (SNAP-associated protein)
- Snx5 (sorting nexin 5)
- Taf1 (TATA-box binding protein associated factor 1)
- Tcaf1 (TRPM8 channel-associated factor 1)
- Terf2ip (telomeric repeat binding factor 2, interacting protein)
- Tkt (transketolase)
- Tmem167 (transmembrane protein 167)
- Tmem18 (transmembrane protein 18)
- Tmem184b (transmembrane protein 184b)
- Tmem209 (transmembrane protein 209)
- Tmem33 (transmembrane protein 33)
- Tmem68 (transmembrane protein 68)
- Ttyh1 (tweety family member 1)
- Uba2 (ubiquitin-like modifier activating enzyme 2)
- Ube2i (ubiquitin-conjugating enzyme E2I)
- Uqcc1 (ubiquinol-cytochrome c reductase complex assembly factor 1)
- Vwa5a (von Willebrand factor A domain containing 5A)
- Xpo7 (exportin 7)
- Zfp62 (zinc finger protein 62)
- Zfp706 (zinc finger protein 706)
